# photosystems iModulon

Organism: Synechococcus elongatus PCC 7942
Source: iModulonDB, dataset elprecise300
Method: independent component analysis of an RNA expression compendium
Expression variance explained: 3.45%

Member genes:
- Synpcc7942_0240
- Synpcc7942_0259
- Synpcc7942_0294
- Synpcc7942_0325
- Synpcc7942_0326
- Synpcc7942_0327
- Synpcc7942_0328
- Synpcc7942_0551
- Synpcc7942_0655
- Synpcc7942_0656
- Synpcc7942_0696
- Synpcc7942_0697
- Synpcc7942_0797
- Synpcc7942_0855
- Synpcc7942_0856
- Synpcc7942_0857
- Synpcc7942_0858
- Synpcc7942_0859
- Synpcc7942_0860
- Synpcc7942_0893
- Synpcc7942_0920
- Synpcc7942_1047
- Synpcc7942_1048
- Synpcc7942_1049
- Synpcc7942_1050
- Synpcc7942_1051
- Synpcc7942_1052
- Synpcc7942_1053
- Synpcc7942_1090
- Synpcc7942_1259
- Synpcc7942_1270
- Synpcc7942_1478
- Synpcc7942_1637
- Synpcc7942_2030
- Synpcc7942_2048
- Synpcc7942_2049
- Synpcc7942_2160
- Synpcc7942_2161
- Synpcc7942_2297
- Synpcc7942_2331
- Synpcc7942_2332
- Synpcc7942_2413
- Synpcc7942_2414
- Synpcc7942_2425

Category: functional
